# Sinus Node Dysfunction (disorder)

Organism: Homo sapiens
Source: Enrichr library DisGeNET
Set type: genes associated with a disease
Resource: https://www.disgenet.org

Genes (20):
ANK2, APRT, CACNA1D, DCAF7, DECR1, EMD, HCN4, KCNE2, KCNJ5, KCNQ1, MIR106B, MIR17HG, MYH6, NAA50, PITX2, POMC, SCN3B, SCN5A, TBX3, TGFB1
